Organism: Saccharomyces cerevisiae S288C
Source: Gene Ontology annotations
Aspect: biological process
Evidence codes: IBA biological aspect of ancestor; IEA electronic annotation; IGI genetic interaction; IMP mutant phenotype; IPI physical interaction; NAS non-traceable author statement

Genes annotated directly (7):
- RIF2 (Rif2p): involved in, IMP PMID:20523746
- RIF1 (DNA-binding protein RIF1): involved in, IMP PMID:20523746
- TEN1 (Ten1p): involved in, IGI with CDC13 PMID:11230140; IGI with STN1 PMID:11230140; IMP PMID:11230140; NAS PMID:11239396
- YKU70 (ATP-dependent DNA helicase YKU70): involved in, IMP PMID:41307994
- STN1 (Stn1p): involved in, NAS PMID:11239396; IGI with POL12 PMID:15132993; IMP PMID:15132993; IPI with POL12 PMID:15132993; 4 more
- POL12 (DNA-directed DNA polymerase alpha subunit POL12): involved in, IGI with STN1 PMID:15132993; IMP PMID:15132993; IPI with STN1 PMID:15132993
- CDC13 (telomere-binding protein CDC13): involved in, NAS PMID:11239396; IMP PMID:7565765; IBA

Complexes and other annotated entities (1):
- CST complex: involved in, NAS PMID:11239396

Further genes annotated to more specific terms (4):
- RAP1 (DNA-binding transcription factor RAP1)
- SGS1 (ATP-dependent DNA helicase SGS1)
- EXO1 (Rad2 family nuclease EXO1)
- SAE2 (ssDNA endodeoxyribonuclease SAE2)

GO term: telomere capping
A process in which telomeres are protected from degradation and fusion, thereby ensuring chromosome stability by protecting the ends from both degradation and from being recognized as damaged DNA. May be mediated by specific single- or double-stranded telomeric DNA binding proteins.
Identifier: GO:0016233
Synonyms: telomere end protection
Parent terms: is a telomere maintenance
Child terms with annotated genes: protection from non-homologous end joining at telomere (1); telomeric 3' overhang formation (3)
